# ETV1 (ETS variant transcription factor 1)

Organism: Homo sapiens
Source: DoRothEA
Confidence scale: A (highest, curated) to E (lowest, predicted from motifs or co-expression)

Confidence C, positive mode of regulation (29):
BIRC6 KDM5A ERCC1 SEC14L1 TCF4 IQGAP2 NAV1 JMJD6 COQ8A CDK18 CTTN MATN2 NSMCE1 WDR37 DUSP6 CGGBP1 ADAMTSL3 RAP1GAP KCNN3 MZF1 FMR1 TANK PDE9A LIMCH1 TNIK
ANKRD44 NFIA UTRN ISG20L2
